Organism: Canis lupus familiaris
Source: Gene Ontology annotations
Aspect: biological process
Evidence codes: IEA electronic annotation

Genes annotated directly (2):
- ARL8B (ADP ribosylation factor like GTPase 8B): involved in, IEA
- RAB5A (RAB5A, member RAS oncogene family): involved in, IEA

GO term: protein localization to early endosome
A process in which a protein is transported to, or maintained in, a location within an early endosome.
Identifier: GO:1902946
Synonyms: protein localisation in early endosome; protein localisation to early endosome; protein localization in early endosome
Parent terms: is a protein localization to endosome
